Conus princeps: curated Gene Ontology annotations
Source: UniProt-GOA
Evidence codes: EXP inferred from experiment

extracellular region (cellular component, GO:0005576)
- P0DOW6 (Gamma-conotoxin PiVIIA): located in, EXP PMID:26861393
- P0DQX2 (Alpha-conotoxin PiXXA): located in, EXP PMID:31336928
